# osmosensor activity

Organism: Aspergillus nidulans FGSC A4
Source: Gene Ontology annotations
Aspect: molecular function
Evidence codes: IBA biological aspect of ancestor; IEA electronic annotation

Sensing extracellular osmolarity to initiate a change in cell activity, and spanning the membrane of the cell.

Genes annotated directly (2):
- ANIA_07041 (protein msbA): enables, IBA; IEA
- tcsB (putative sensor histidine kinase/response regulator TcsB/Sln1): enables, IEA

Identifier: GO:0005034
Parent terms: is a transmembrane signaling receptor activity; is a molecular sensor activity
